microRNA set: negative regulation of hippocampal neuron apoptotic process (GO:0110091)
Species: Mus musculus
Database: miEAA, GO Annotations indirect mature

microRNAs (23):
mmu-miR-124-3p, mmu-miR-132-3p, mmu-miR-15a-5p, mmu-miR-17-5p, mmu-miR-1894-5p, mmu-miR-190a-5p, mmu-miR-212-3p, mmu-miR-223-3p, mmu-miR-297a-5p, mmu-miR-29a-3p, mmu-miR-3470a, mmu-miR-3473d, mmu-miR-452-3p, mmu-miR-466d-5p, mmu-miR-466f, mmu-miR-466i-5p, mmu-miR-466k, mmu-miR-466l-5p, mmu-miR-484, mmu-miR-532-3p, mmu-miR-674-5p, mmu-miR-758-3p, mmu-miR-7b-5p
